Organism: Homo sapiens
Source: Gene Ontology annotations
Aspect: molecular function
Evidence codes: IBA biological aspect of ancestor; IEA electronic annotation; IMP mutant phenotype

Genes annotated directly (2):
- DNASE2: enables, IMP PMID:29259162; IMP (part of apoptotic cell clearance; occurs in lysosome) PMID:31775019; IEA; IBA
- DNASE2B: enables, IEA; IBA

GO term: deoxyribonuclease II activity
Catalysis of the endonucleolytic cleavage of DNA to nucleoside 3'-phosphates and 3'-phosphooligonucleotide end-products.
Identifier: GO:0004531
Parent terms: is a DNA endonuclease activity, producing 3'-phosphomonoesters
